# glycine transmembrane transporter activity

Organism: Xenopus tropicalis
Source: Gene Ontology annotations
Aspect: molecular function
Evidence codes: IBA biological aspect of ancestor; IEA electronic annotation; ISS sequence or structural similarity

Enables the transfer of glycine from one side of a membrane to the other. Glycine is aminoethanoic acid.

Genes annotated directly (4):
- slc32a1 (solute carrier family 32 member 1): enables, ISS; IEA
- slc25a38 (solute carrier family 25 member 38): enables, IEA; IBA
- slc38a5 (solute carrier family 38 member 5): enables, IBA
- slc36a1 (solute carrier family 36 (proton/amino acid symporter), member 1): enables, IBA

Further genes annotated to more specific terms (1):
slc6a5

Identifier: GO:0015187
Parent terms: is a neutral L-amino acid transmembrane transporter activity; is a carboxylic acid transmembrane transporter activity
Child terms with annotated genes: glycine:sodium symporter activity (1); glycine:proton antiporter activity (1)
